Set: Hereditary motor and sensory neuropathy, Okinawa type ORPHA:90117
Species: Homo sapiens
Database: Enrichr library Orphanet Augmented 2021
Set type: genes associated with a disease
Resource: http://www.orphadata.org/

Genes (101):
- AJUBA (ajuba LIM protein)
- ARCN1 (archain 1 coat protein complex I subunit delta)
- ARF4 (ARF GTPase 4)
- ARL1 (ARF like GTPase 1)
- ARPC1A (actin related protein 2/3 complex subunit 1A)
- ATP5F1B (ATP synthase F1 subunit beta)
- C5orf15 (chromosome 5 open reading frame 15)
- CALU (calumenin)
- CAPRIN1 (cell cycle associated protein 1)
- CCDC47 (coiled-coil domain containing 47)
- CNIH1 (cornichon family member 1)
- COPB1 (coat protein complex I subunit beta 1)
- COPB2 (coat protein complex I subunit beta 2)
- COPG1 (coat protein complex I subunit gamma 1)
- COPZ1 (coat protein complex I subunit zeta 1)
- DAG1 (dystroglycan 1)
- DDX1 (DEAD-box helicase 1)
- DSTN (destrin, actin depolymerizing factor)
- EIF2S1 (eukaryotic translation initiation factor 2 subunit alpha)
- EIF3I (eukaryotic translation initiation factor 3 subunit I)
- ETF1 (eukaryotic translation termination factor 1)
- FAF2 (Fas associated factor family member 2)
- GARS1 (glycyl-tRNA synthetase 1)
- GLO1 (glyoxalase I)
- GNG12 (G protein subunit gamma 12)
- GNPNAT1 (glucosamine-phosphate N-acetyltransferase 1)
- GORASP2 (golgi reassembly stacking protein 2)
- GPX8 (glutathione peroxidase 8 (putative))
- HDLBP (high density lipoprotein binding protein)
- HSP90B1 (heat shock protein 90 beta family member 1)
- HSPA5 (heat shock protein family A (Hsp70) member 5)
- IARS2 (isoleucyl-tRNA synthetase 2, mitochondrial)
- JPT2 (Jupiter microtubule associated homolog 2)
- KDELR1 (KDEL endoplasmic reticulum protein retention receptor 1)
- KDELR2 (KDEL endoplasmic reticulum protein retention receptor 2)
- KDELR3 (KDEL endoplasmic reticulum protein retention receptor 3)
- KIAA1191 (KIAA1191)
- LAPTM4A (lysosomal protein transmembrane 4 alpha)
- LDHA (lactate dehydrogenase A)
- LMAN1 (lectin, mannose binding 1)
- LRRC42 (leucine rich repeat containing 42)
- LRRC59 (leucine rich repeat containing 59)
- MANBAL (mannosidase beta like)
- MORF4L2 (mortality factor 4 like 2)
- MRPL15 (mitochondrial ribosomal protein L15)
- MRPL37 (mitochondrial ribosomal protein L37)
- MTCH2 (mitochondrial carrier 2)
- PAIP1 (poly(A) binding protein interacting protein 1)
- PDIA3 (protein disulfide isomerase family A member 3)
- PDIA6 (protein disulfide isomerase family A member 6)
- PDZD11 (PDZ domain containing 11)
- PERP (p53 apoptosis effector related to PMP22)
- PPIC (peptidylprolyl isomerase C)
- PRDX4 (peroxiredoxin 4)
- PRRC1 (proline rich coiled-coil 1)
- PSMA1 (proteasome 20S subunit alpha 1)
- PSMB2 (proteasome 20S subunit beta 2)
- PSMB5 (proteasome 20S subunit beta 5)
- PSMB7 (proteasome 20S subunit beta 7)
- PSMC2 (proteasome 26S subunit, ATPase 2)
- PSMD1 (proteasome 26S subunit, non-ATPase 1)
- PSMD14 (proteasome 26S subunit, non-ATPase 14)
- RAB1A (RAB1A, member RAS oncogene family)
- RARS1 (arginyl-tRNA synthetase 1)
- RCN1 (reticulocalbin 1)
- RPN1 (ribophorin I)
- RPN2 (ribophorin II)
- SBDS (SBDS ribosome maturation factor)
- SDC1 (syndecan 1)
- SEC13 (SEC13 homolog, nuclear pore and COPII component)
- SEC31A (SEC31 homolog A, COPII component)
- SEC61A1 (SEC61 translocon subunit alpha 1)
- SF3B6 (splicing factor 3b subunit 6)
- SLC25A5 (solute carrier family 25 member 5)
- SLC39A1 (solute carrier family 39 member 1)
- SSR3 (signal sequence receptor subunit 3)
- STAU1 (staufen double-stranded RNA binding protein 1)
- STRAP (serine/threonine kinase receptor associated protein)
- STT3A (STT3 oligosaccharyltransferase complex catalytic subunit A)
- SURF4 (surfeit 4)
- TEAD4 (TEA domain transcription factor 4)
- TFG (trafficking from ER to golgi regulator)
- TIMM23 (translocase of inner mitochondrial membrane 23)
- TLCD3A (TLC domain containing 3A)
- TMED10 (transmembrane p24 trafficking protein 10)
- TMED2 (transmembrane p24 trafficking protein 2)
- TMED9 (transmembrane p24 trafficking protein 9)
- TMEM14C (transmembrane protein 14C)
- TMX2 (thioredoxin related transmembrane protein 2)
- TNFAIP1 (TNF alpha induced protein 1)
- TSLIG3A (tRNA splicing ligase complex subunit 3A)
- TUBA1C (tubulin alpha 1c)
- TUBB4B (tubulin beta 4B class IVb)
- TUBG1 (tubulin gamma 1)
- TWF1 (twinfilin actin binding protein 1)
- UAP1 (UDP-N-acetylglucosamine pyrophosphorylase 1)
- UGDH (UDP-glucose 6-dehydrogenase)
- VDAC1 (voltage dependent anion channel 1)
- VDAC2 (voltage dependent anion channel 2)
- YWHAE (tyrosine 3-monooxygenase/tryptophan 5-monooxygenase activation protein epsilon)
- YWHAQ (tyrosine 3-monooxygenase/tryptophan 5-monooxygenase activation protein theta)
